Disease: Macrovesicular hepatic steatosis
Species: Homo sapiens
Database: DisGeNET, all sources
UMLS: C1837256
Class: Finding

Score 0.1 to 0.3 (9):
CPT2, CYP7A1, TYMP, MPV17, POLG, RRM2B, NDUFAF1, TRMU, VPS33A
